Organism: Homo sapiens
Source: Human Protein Atlas (part 3 of 8)

Genes, continued:
- IFT70A: (potential, p 2.24e-5)
- IQSEC3: (validated, p 5.69e-6)
- CDK14 (cyclin dependent kinase 14): (potential, p 1.99e-6)
- POLR3E: (potential, p 6.69e-7)
- INPP5K: (validated, p 8.72e-7)
- CD300LG: (potential, p 4.39e-7)
- SERINC5: (validated, p 1.10e-4)
- SCAND3: (potential, p 1.24e-4)
- QRFPR (pyroglutamylated RFamide peptide receptor): (validated, p 1.38e-8)
- SPAG16: (potential, p 1.06e-5)
- PEX11A: (potential, p 4.82e-9)
- CSPG4: (validated, p 2.38e-4)
- ANKHD1: (potential, p 3.47e-6)
- TTC5: (potential, p 3.28e-5)
- PPP3CB: (potential, p 3.83e-5)
- TMED8: (potential, p 4.12e-7)
- OPCML: (potential, p 5.92e-6)
- ASH1L: (validated, p 2.61e-5)
- EPHA4: (potential, p 7.56e-9)
- DAD1: (potential, p 2.63e-5)
- CUEDC2: (potential, p 3.53e-4)
- GTF2F2: (potential, p 3.91e-4)
- PNPLA8: (potential, p 1.34e-7)
- ZNF112: (potential, p 3.67e-5)
- SLC66A3: (potential, p 5.99e-8)
- TNFSF13: (potential, p 7.92e-6)
- MTREX: (potential, p 1.31e-7)
- RUSC2: (potential, p 1.07e-6)
- SYMPK: (potential, p 3.90e-4)
- GHR: (validated, p 2.53e-10)
- FOXRED2: (potential, p 6.25e-4)
- SLC25A30 (solute carrier family 25 member 30): (validated, p 1.57e-8)
- TNFAIP8: (potential, p 3.99e-5)
- PDE1C: (validated, p 9.36e-5)
- MTMR6: (potential, p 1.82e-9)
- TMEM254 (transmembrane protein 254): (potential, p 2.31e-4)
- BTN2A1: (potential, p 2.97e-4)
- MTMR3: (validated, p 7.34e-6)
- UTP3 (UTP3 small subunit processome component): (validated, p 4.09e-6)
- BRD10: (potential, p 2.24e-5)
- PDLIM5: (potential, p 4.62e-5)
- NUCLEOLIN: (potential, p 6.60e-5)
- EIF4EBP2: (validated, p 6.62e-11)
- ZNF618: (validated, p 1.96e-5)
- KPNB1: (potential, p 6.91e-5)
- EPN2: (potential, p 1.48e-4)
- SRSF3: (potential, p 9.47e-8)
- TRAPPC11: (potential, p 9.71e-7)
- JAK1: (validated, p 9.34e-9)
- DEPTOR: (potential, p 6.75e-8)
- CHTF8: (validated, p 1.39e-8)
- CEPT1: (potential, p 2.96e-7)
- SPEN: (validated, p 1.33e-5)
- HOOK3: (potential, p 5.92e-4)
- LIPA: (potential, p 6.59e-9)
- ZSCAN25: (potential, p 6.00e-6)
- DRG1: (validated, p 2.12e-8)
- HAGH: (potential, p 5.16e-4)
- ADH6 (alcohol dehydrogenase 6 (class V)): (potential, p 1.94e-5)
- SERPINB6: (validated, p 3.78e-5)
- ZNF670: (potential, p 9.94e-5)
- ACO1: (potential, p 1.17e-6)
- FBXW2: (potential, p 4.96e-8)
- UBE2Q2: (potential, p 5.14e-5)
- GLYAT: (potential, p 3.43e-9)
- B9D2: (potential, p 1.16e-5)
- GLO1: (validated, p 1.37e-5)
- TMEM218: (potential, p 1.60e-6)
- CNOT7: (potential, p 3.58e-8)
- RBM15: (potential, p 2.48e-4)
- LAPTM4A: (potential, p 3.57e-6)
- UBLCP1: (potential, p 1.16e-6)
- SEC11C: (potential, p 3.34e-6)
- ZNF791: (validated, p 5.61e-5)
- IQUB: (potential, p 1.04e-11)
- FADD: (potential, p 4.53e-4)
- RRN3: (potential, p 6.00e-4)
- FLNA: (potential, p 1.02e-5)
- STPG1: (potential, p 2.67e-8)
- MRPS5: (potential, p 9.41e-6)
- GRIPAP1: (potential, p 7.18e-4)
- ZNF45: (validated, p 6.70e-6)
- ALG2 (ALG2 alpha-1,3/1,6-mannosyltransferase): (potential, p 2.29e-8)
- CDK10: (potential, p 8.98e-6)
- ETV3: (potential, p 1.89e-5)
- FXR2: (potential, p 5.41e-5)
- ENTREP3 (endosomal transmembrane epsin interactor 3): (potential, p 7.28e-4)
- AGPS: (potential, p 2.14e-7)
- RFC1: (validated, p 4.73e-6)
- DHTKD1: (potential, p 2.45e-6)
- HSPA8: (potential, p 6.02e-7)
- TTC28 (tetratricopeptide repeat domain 28): (validated, p 9.65e-10)
- CTSL (cathepsin L): (potential, p 4.43e-11)
- ITPR2: (potential, p 4.77e-4)
- IL3RA: (validated, p 2.65e-4)
- FASTKD5 (FASTK mitochondrial RNA regulator 5): (validated, p 6.66e-8)
- ELMOD2 (ELMO domain containing 2): (potential, p 8.34e-7)
- DYNC2H1: (validated, p 5.10e-11)
- SPINK5: (potential, p 3.90e-5)
- GNAI1: (validated, p 4.69e-5)
- FBXO11: (potential, p 2.35e-5)
- JADE2: (validated, p 3.44e-7)
- ENAM: (validated, p 3.02e-9)
- TAF2: (potential, p 1.45e-5)
- STARD7: (potential, p 1.88e-8)
- ANKFY1: (potential, p 7.48e-4)
- PLA2G4C: (potential, p 1.46e-6)
- ACAD8: (potential, p 3.02e-11)
- PLS1: (potential, p 8.51e-12)
- CCNI: (validated, p 2.57e-8)
- BOD1L1: (validated, p 4.72e-5)
- KLHL24: (validated, p 1.62e-5)
- CCDC121: (potential, p 1.60e-10)
- CDK18: (potential, p 1.27e-6)
- SDCBP: (potential, p 7.17e-5)
- ETFDH: (validated, p 2.13e-10)
- GIMAP7 (GTPase, IMAP family member 7): (potential, p 2.72e-7)
- UGT3A1 (UDP glycosyltransferase family 3 member A1): (potential, p 1.03e-5)
- SDF4 (stromal cell derived factor 4): (potential, p 7.16e-4)
- SPRY4: (validated, p 2.13e-5)
- STRBP: (potential, p 5.10e-6)
- LRP11: (potential, p 3.69e-4)
- HS2ST1: (potential, p 4.65e-7)
- BMERB1: (validated, p 4.98e-4)
- TNKS (tankyrase): (potential, p 3.64e-4)
- SIN3A: (validated, p 3.21e-5)
- CHCHD2: (potential, p 2.25e-5)
- EIF2AK3: (potential, p 5.11e-6)
- TMEM14B: (potential, p 5.56e-4)
- EBNA1BP2: (potential, p 2.91e-4)
- FLOT2: (potential, p 2.58e-7)
- MACROH2A1: (potential, p 2.15e-4)
- NAA16: (validated, p 1.02e-5)
- PIGW: (potential, p 6.47e-4)
- ZNF836: (validated, p 6.08e-4)
- NBR1: (validated, p 1.59e-9)
- FIG4: (potential, p 1.90e-8)
- NHEJ1: (validated, p 3.29e-6)
- ENPP4: (validated, p 9.86e-9)
- IGSF3: (validated, p 1.55e-4)
- TMEM33: (potential, p 1.09e-4)
- SPATA4: (potential, p 2.35e-6)
- ZNF564: (validated, p 5.05e-7)
- LIG3: (potential, p 7.71e-4)
- UNG: (potential, p 1.23e-4)
- NUP205: (potential, p 1.25e-6)
- ZNF589: (potential, p 6.58e-4)
- SMAD2: (potential, p 6.97e-8)
- CHDH: (validated, p 2.64e-8)
- IMPACT: (potential, p 1.26e-7)
- UBE2R2: (potential, p 1.54e-6)
- UBE2M: (potential, p 4.22e-4)
- C3orf70: (validated, p 3.82e-6)
- SP4: (potential, p 7.38e-6)
- ANO9: (potential, p 1.64e-4)
- TIMM10: (potential, p 1.89e-5)
- CNTN4: (potential, p 1.38e-4)
- PLEKHG1: (validated, p 7.96e-6)
- COMMD9: (potential, p 2.49e-10)
- PTPRB: (validated, p 1.59e-14)
- BCCIP: (potential, p 4.07e-4)
- ABCC1: (potential, p 1.30e-5)
- ATP6V1D (ATPase H+ transporting V1 subunit D): (potential, p 5.58e-9)
- BCL6B: (validated, p 1.84e-5)
- RNF11: (potential, p 8.55e-9)
- ASCC1: (potential, p 1.48e-6)
- RIOK1: (potential, p 1.16e-5)
- RAB5C: (potential, p 1.34e-7)
- B3GLCT (beta 3-glucosyltransferase): (potential, p 9.59e-8)
- UBIAD1: (potential, p 8.86e-6)
- EFHD1: (validated, p 5.51e-6)
- AR: (validated, p 2.78e-11)
- TRPC6: (validated, p 1.39e-5)
- ENSG00000283201: (potential, p 4.59e-7)
- RAB20: (potential, p 4.30e-4)
- PCM1: (validated, p 2.16e-5)
- SLC22A7: (potential, p 1.98e-7)
- COPB2: (potential, p 3.58e-4)
- TMEM252: (validated, p 1.15e-7)
- DEK: (potential, p 1.05e-5)
- RGS12: (validated, p 2.62e-5)
- PI4K2B: (potential, p 3.95e-6)
- C1QTNF7 (C1q and TNF related 7): (potential, p 5.98e-4)
- CNIH1: (potential, p 3.83e-7)
- CRCP: (potential, p 3.45e-8)
- PLXDC2: (potential, p 1.91e-7)
- MGRN1 (mahogunin ring finger 1): (potential, p 8.39e-4)
- SFT2D2: (potential, p 7.27e-5)
- ZFYVE28: (potential, p 2.35e-4)
- NIN: (potential, p 1.93e-5)
- CUL3: (validated, p 8.06e-6)
- ME2: (potential, p 5.29e-4)
- DCAF12: (potential, p 5.12e-7)
- PTPRN2: (potential, p 2.46e-5)
- SLC4A1AP: (potential, p 6.84e-5)
- LRP2: (potential, p 8.48e-9)
- HAVCR1: (potential, p 7.21e-5)
- TAOK1: (potential, p 2.20e-4)
- INSIG2: (validated, p 3.99e-6)
- LRRC8A: (validated, p 8.32e-8)
- FATE1: (validated, p 1.05e-6)
- UQCRFS1: (potential, p 1.55e-6)
- GRAMD2B: (potential, p 8.95e-10)
- GPER1: (validated, p 3.87e-5)
- ENTREP1: (potential, p 3.20e-6)
- NHSL1: (potential, p 5.91e-5)
- MTMR2: (potential, p 2.24e-8)
- TEF (TEF transcription factor, PAR bZIP family member): (validated, p 1.29e-7)
- PBLD: (validated, p 9.92e-8)
- UBQLN2: (potential, p 2.19e-4)
- TSPAN6: (potential, p 5.30e-6)
- LDOC1: (potential, p 4.29e-5)
- USP48: (potential, p 2.96e-4)
- MLYCD: (potential, p 2.23e-7)
- CENPS: (potential, p 8.62e-7)
- PJA2: (validated, p 1.54e-7)
- IMP3: (potential, p 1.04e-5)
- NAT8: (validated, p 3.05e-7)
- RNASE1 (ribonuclease A family member 1, pancreatic): (validated, p 2.80e-4)
- MCM9: (potential, p 7.42e-4)
- PRSS23: (potential, p 4.06e-8)
- ZDHHC20: (potential, p 1.11e-4)
- ZNF551: (potential, p 6.30e-5)
- PPP1CB (protein phosphatase 1 catalytic subunit beta): (potential, p 5.40e-8)
- ARHGAP24: (validated, p 2.79e-13)
- TMEM35B: (potential, p 4.39e-4)
- CRK: (validated, p 1.77e-7)
- DPYSL2 (dihydropyrimidinase like 2): (potential, p 6.01e-6)
- HMGB1: (potential, p 1.01e-4)
- SOCS6: (validated, p 2.53e-9)
- LRATD1 (LRAT domain containing 1): (potential, p 2.43e-5)
- RNF26: (potential, p 1.18e-4)
- SBDS: (validated, p 7.98e-7)
- RRM1 (ribonucleotide reductase catalytic subunit M1): (potential, p 1.26e-7)
- MRPL1: (potential, p 2.09e-7)
- RPL22: (potential, p 2.14e-7)
- ZNF844: (validated, p 1.69e-8)
- METTL3: (potential, p 4.50e-4)
- UBR5: (potential, p 5.06e-4)
- CCDC186: (potential, p 1.11e-7)
- MAN2B2: (potential, p 1.28e-4)
- HEG1: (potential, p 2.02e-6)
- CAPN13: (potential, p 4.50e-4)
- PARD3 (par-3 family cell polarity regulator): (potential, p 9.59e-4)
- HNRNPF: (potential, p 2.22e-5)
- RNF8: (potential, p 5.76e-4)
- RALBP1: (validated, p 5.92e-6)
- ERO1B: (potential, p 3.53e-7)
- EGLN3: (potential, p 1.01e-4)
- CD8B2: (potential, p 6.24e-4)
- HECW2: (potential, p 1.99e-6)
- ARPC4: (potential, p 2.10e-5)
- ECI1: (potential, p 6.86e-6)
- SLC28A1: (validated, p 4.02e-5)
- VWF: (potential, p 5.48e-9)
- KIF21A (kinesin family member 21A): (potential, p 2.06e-5)
- RPP14: (potential, p 8.50e-8)
- RMND1: (potential, p 9.34e-8)
- PID1: (potential, p 4.99e-5)
- ERG: (validated, p 1.10e-8)
- NDUFA8 (NADH:ubiquinone oxidoreductase subunit A8): (potential, p 7.44e-5)
- COX15: (potential, p 6.26e-7)
- DNAJA1: (potential, p 1.40e-7)
- ATL2: (potential, p 6.91e-5)
- CA9: (potential, p 5.22e-8)
- LYSMD3: (potential, p 1.16e-8)
- ZFAND3: (potential, p 6.09e-6)
- RBBP7: (potential, p 9.91e-6)
- KBTBD6: (validated, p 5.80e-6)
- SOWAHC (sosondowah ankyrin repeat domain family member C): (potential, p 3.08e-9)
- FMC1-LUC7L2: (potential, p 6.34e-9)
- ASB8: (potential, p 6.13e-6)
- EFR3A: (potential, p 3.24e-4)
- GON7: (potential, p 3.72e-6)
- RXFP1: (validated, p 8.81e-7)
- MITF (melanocyte inducing transcription factor): (potential, p 3.17e-6)
- RPRD1A: (potential, p 1.84e-5)
- MAP4K3: (potential, p 2.59e-4)
- ZNF354C: (potential, p 1.21e-4)
- FBXL14: (potential, p 3.63e-5)
- MKRN2: (potential, p 1.65e-5)
- KLHDC7A (kelch domain containing 7A): (validated, p 4.37e-8)
- CA4: (validated, p 8.52e-7)
- TYSND1: (potential, p 4.41e-4)
- EML4: (potential, p 1.20e-7)
- SLBP: (potential, p 3.31e-5)
- ZNF91: (validated, p 5.22e-4)
- RFTN2: (validated, p 1.30e-5)
- ZMYM1: (potential, p 7.29e-4)
- SMIM10L2B (small integral membrane protein 10 like 2B): (potential, p 3.72e-4)
- TRAM1L1: (potential, p 1.24e-5)
- PGAP4: (validated, p 4.93e-9)
- GARRE1: (validated, p 2.17e-7)
- GABARAPL1: (validated, p 8.56e-6)
- TMEM167B: (potential, p 2.06e-7)
- SPATS2L: (potential, p 7.26e-6)
- ZNF200: (potential, p 9.01e-6)
- NBEAL1: (validated, p 1.27e-6)
- SLC22A12: (validated, p 2.02e-6)
- SLC22A6: (validated, p 1.68e-8)
- STS: (potential, p 3.18e-6)
- CLPTM1L: (potential, p 1.37e-5)
- FRG1: (potential, p 2.85e-5)
- TMEM109: (potential, p 1.78e-6)
- TMEM106A: (potential, p 3.59e-4)
- PRPS2: (potential, p 1.17e-6)
- CASC3: (potential, p 9.27e-5)
- SPG21: (potential, p 4.50e-4)
- COX7A2L: (potential, p 1.75e-8)
- CKS1B: (potential, p 2.48e-4)
- TRRAP: (potential, p 1.11e-5)
- RAD17: (potential, p 6.07e-5)
- CHCHD3: (potential, p 8.47e-7)
- GJA5: (validated, p 1.22e-8)
- SCLY: (potential, p 1.92e-6)
- S1PR1: (validated, p 1.94e-9)
- PIK3C3: (validated, p 2.08e-5)
- SEL1L: (potential, p 1.12e-4)
- GBP4 (guanylate binding protein 4): (validated, p 1.39e-4)
- TIGD6: (potential, p 1.19e-5)
- TRIM35: (validated, p 7.43e-5)
- PURB: (potential, p 3.38e-4)
- RBL2: (potential, p 1.08e-7)
- KLHL9: (potential, p 2.69e-9)
- FUS: (potential, p 4.03e-6)
- LEMD3: (validated, p 2.89e-5)
- ABCF2-H2BK1: (potential, p 6.97e-7)
- SSR1: (potential, p 1.09e-4)
- GOLGB1: (potential, p 2.16e-5)
- ARHGEF28: (potential, p 2.68e-11)
- DHX36: (potential, p 7.62e-6)
- SLC25A42: (potential, p 8.43e-8)
- MMRN2: (validated, p 8.09e-9)
- ZBTB46: (validated, p 8.33e-4)
- SLC17A4: (validated, p 8.98e-6)
- CENPQ: (potential, p 4.14e-5)
- TRAP1: (potential, p 4.57e-5)
- HNRNPD: (potential, p 5.99e-4)
- SLC5A1: (validated, p 4.06e-9)
- ADSL: (potential, p 3.05e-6)
- FCN2: (potential, p 1.88e-4)
- DCAF8: (validated, p 4.93e-5)
- ZNF250 (zinc finger protein 250): (validated, p 1.67e-4)
- TRIM44: (validated, p 2.05e-5)
- GRTP1: (potential, p 3.62e-7)
- CRYL1: (potential, p 2.44e-15)
- CYB5D2 (cytochrome b5 domain containing 2): (validated, p 3.52e-8)
- RAPGEF3: (validated, p 7.52e-6)
- LYRM7: (potential, p 3.53e-8)
- GNB5: (validated, p 3.45e-7)
- SAT2: (potential, p 1.16e-4)
- GDAP1: (potential, p 7.86e-5)
- LIMA1: (potential, p 1.01e-7)
- DHX16: (validated, p 8.59e-4)
- ZNF260: (potential, p 2.31e-5)
- RDH14: (potential, p 1.16e-4)
- PSME4: (potential, p 8.04e-4)
- ADGRL2: (potential, p 1.66e-4)
- MORC3: (potential, p 3.37e-6)
- ZNF350: (validated, p 1.26e-4)
- CAST: (potential, p 3.50e-6)
- COL23A1: (potential, p 3.74e-4)
- GOLGA4: (potential, p 3.79e-4)
- PYROXD2: (potential, p 2.70e-4)
- RAP1GAP: (potential, p 7.52e-6)
- SKIC8 (SKI8 subunit of superkiller complex): (potential, p 2.79e-9)
- COG2: (potential, p 9.10e-5)
- SLC12A2: (validated, p 2.01e-6)
- TRPA1: (potential, p 2.64e-5)
- PPP1R12B: (validated, p 1.76e-6)
- SRSF1: (potential, p 6.37e-4)
- QSER1: (potential, p 4.77e-4)
- RUFY1: (potential, p 7.90e-6)
- POMT1 (protein O-mannosyltransferase 1): (potential, p 3.73e-8)
- LRPAP1: (potential, p 6.33e-5)
- NIPA2: (potential, p 1.89e-4)
- FBXO9: (validated, p 1.61e-4)
- APLNR: (validated, p 2.78e-7)
- PPP2CB: (potential, p 3.75e-9)
- MED4: (potential, p 1.56e-8)
- PAFAH2: (validated, p 1.65e-14)
- MBLAC2: (potential, p 6.77e-8)
- ACSM2A: (potential, p 6.71e-6)
- RAD50 (RAD50 double strand break repair protein): (potential, p 6.56e-6)
- PAM: (potential, p 3.37e-6)
- AARSD1: (validated, p 1.17e-4)
- TAF13: (validated, p 4.24e-6)
- FRAS1: (validated, p 2.70e-7)
- USP46: (potential, p 1.19e-4)
- SHLD2: (potential, p 2.50e-7)
- RPA3: (potential, p 3.50e-4)
- MED13L: (potential, p 1.01e-5)
- CTSG (cathepsin G): (potential, p 7.46e-7)
- RAB11A: (validated, p 2.19e-9)
- POLR3C: (validated, p 3.46e-6)
- NHERF1: (potential, p 5.98e-4)
- FUBP1: (potential, p 6.03e-4)
- LRRC8B (leucine rich repeat containing 8 VRAC subunit B): (potential, p 1.33e-5)
- POC1B: (potential, p 9.13e-10)
- SPRING1: (potential, p 1.18e-6)
- POLR1B: (potential, p 1.54e-7)
- RNF214: (potential, p 1.96e-4)
- BAG5: (potential, p 5.50e-5)
- TRMT9B: (validated, p 4.76e-4)
- RPS6KA2: (potential, p 3.24e-9)
- ATXN7L3B: (validated, p 1.74e-9)
- TJP2: (validated, p 1.97e-12)
- GBA2: (validated, p 1.37e-5)
- PIK3CA: (potential, p 2.60e-6)
- MIER1: (potential, p 6.50e-6)
- IFIT1: (potential, p 3.60e-6)
- KCNJ3: (potential, p 8.20e-9)
- TRIP11: (validated, p 6.55e-6)
- PAXIP1: (potential, p 4.42e-6)
- STARD3NL: (potential, p 1.38e-7)
- API5: (potential, p 5.79e-7)
- FDFT1: (validated, p 1.64e-8)
- USP9X: (potential, p 5.46e-5)
- RAB19: (potential, p 8.56e-4)
- TOR4A (torsin family 4 member A): (potential, p 8.30e-4)
- KIAA0586 (KIAA0586): (potential, p 5.49e-4)
- JDP2: (potential, p 7.93e-6)
- STK10: (potential, p 3.04e-4)
- INO80: (validated, p 2.02e-6)
- GIMAP5: (potential, p 1.89e-8)
- HDAC2: (potential, p 9.82e-6)
- CUL9: (potential, p 7.82e-7)
- SERAC1: (potential, p 3.15e-6)
- GPATCH11: (potential, p 2.82e-5)
- TYW3: (potential, p 3.65e-7)
- ANXA13: (potential, p 1.29e-4)
- TIFA: (potential, p 7.50e-6)
- CCNG1: (potential, p 4.32e-13)
- GEMIN4: (validated, p 3.76e-5)
- CYB5R1: (potential, p 4.83e-7)
- METAP2: (potential, p 1.94e-6)
- JUP: (validated, p 3.52e-8)
- OSBP: (potential, p 3.40e-8)
- PLXNA2: (potential, p 7.80e-8)
- SHE: (potential, p 2.87e-8)
- MYO7B: (validated, p 7.99e-6)
- C21orf91: (potential, p 6.21e-5)
- MTARC2: (potential, p 5.25e-7)
- ZNF132: (validated, p 1.91e-6)
- TTC27: (potential, p 1.71e-6)
- SDHC (succinate dehydrogenase complex subunit C): (potential, p 1.20e-5)
- ATP6V1C1: (potential, p 1.86e-7)
- RASGRF2: (validated, p 2.26e-8)
- NFIX: (potential, p 7.39e-6)
- SHMT1 (serine hydroxymethyltransferase 1): (potential, p 8.74e-8)
- AK8: (potential, p 4.55e-8)
- ENSG00000285304: (potential, p 9.12e-5)
- H2AZ1: (potential, p 1.66e-4)
- FAM174A: (potential, p 1.97e-7)
- DMXL1: (potential, p 1.96e-8)
- SSTR1: (potential, p 2.62e-9)
- CYP4V2: (validated, p 2.84e-14)
- ZBTB18: (potential, p 5.68e-5)
- VEZF1: (validated, p 8.97e-7)
- SFXN4: (potential, p 9.38e-8)
- CLDN3: (potential, p 6.29e-5)
- RASSF9: (potential, p 2.31e-4)
- ATG4A: (validated, p 9.32e-9)
- SH3BP2: (validated, p 4.16e-6)
- TMEM243 (transmembrane protein 243): (potential, p 9.08e-7)
- THNSL1: (potential, p 1.67e-7)
- PARD6G: (potential, p 8.31e-6)
- AFF3: (potential, p 1.02e-6)
- MAT2A: (potential, p 8.19e-6)
- BPGM: (potential, p 4.32e-9)
- C2orf42: (potential, p 3.67e-6)
- NSMCE2: (potential, p 2.58e-7)
- MOB1A: (potential, p 1.01e-4)
- MTURN: (validated, p 6.56e-10)
- KALRN: (potential, p 2.92e-7)
- LIMCH1: (validated, p 7.67e-9)
- UBE2B: (validated, p 8.17e-9)
- SEMA4D: (potential, p 7.28e-5)
- RCBTB2: (potential, p 3.83e-9)
- PGPEP1: (validated, p 9.10e-9)
- DENND2D: (potential, p 1.82e-4)
- SRD5A1: (potential, p 7.35e-6)
- DCAF5: (potential, p 1.57e-4)
- TM4SF18: (potential, p 1.35e-10)
- NDUFAF6: (potential, p 1.79e-4)
- STEAP2: (validated, p 1.81e-5)
- ARC: (potential, p 2.44e-6)
- CENPT: (potential, p 1.48e-5)
- FAM204A: (potential, p 5.34e-8)
- TPP1: (potential, p 3.02e-4)
- SUGP1: (potential, p 4.23e-7)
- USP6NL: (potential, p 1.93e-4)
- CISH: (potential, p 2.27e-7)
- DNPEP (aspartyl aminopeptidase): (potential, p 2.51e-6)
- SNAP29: (potential, p 2.58e-6)
- LLGL2: (validated, p 7.06e-11)
- GOLIM4: (validated, p 1.52e-6)
- POLR2B: (potential, p 1.87e-7)
- SNX27 (sorting nexin 27): (potential, p 9.90e-5)
- TBXA2R (thromboxane A2 receptor): (validated, p 7.55e-5)
- ALDH1A1 (aldehyde dehydrogenase 1 family member A1): (potential, p 4.89e-7)
- TBPL1: (validated, p 3.02e-4)
- ACE2: (potential, p 1.88e-10)
- PITPNM1: (potential, p 8.36e-4)
- P2RX4: (potential, p 6.10e-5)
- CHCHD4: (potential, p 4.80e-6)
- ILF3: (potential, p 8.93e-4)
- VAPB: (potential, p 2.58e-6)
- GTPBP6: (potential, p 6.03e-5)
- CHUK: (potential, p 9.25e-9)
- FCER1A: (validated, p 4.30e-9)
- TP53INP2: (validated, p 1.21e-11)
- SAMD15: (potential, p 5.14e-4)
- CCDC178: (potential, p 3.18e-6)
- ENSG00000272104: (potential, p 6.91e-5)
- UGP2: (potential, p 3.55e-4)
- CSTF2T: (potential, p 4.99e-5)
- TRIM33: (validated, p 1.57e-5)
- EIF3M: (potential, p 9.59e-6)
- SEMA4G: (potential, p 2.91e-4)
- ALG10: (potential, p 1.70e-6)
- GPN3: (potential, p 5.15e-8)
- PGAP3: (potential, p 4.53e-5)
- ECI2: (potential, p 6.74e-10)
- LMTK2: (potential, p 5.00e-9)
- GLS: (potential, p 4.04e-5)
- SEMA3G: (validated, p 5.69e-12)
- LIN7C: (validated, p 1.14e-6)
- RAB9A: (potential, p 4.49e-10)
- PRKCZ: (potential, p 2.71e-10)
- FBLN2: (validated, p 3.18e-4)
- MTMR12: (potential, p 6.51e-8)
- COL4A4: (validated, p 4.01e-10)
- HSP90AA1: (potential, p 4.80e-6)
- MAPK1IP1L: (potential, p 3.40e-5)
- AFAP1L2: (potential, p 1.77e-4)
- MCPH1: (potential, p 9.88e-8)
- NAPSA (napsin A aspartic peptidase): (validated, p 8.07e-7)
- CIART: (potential, p 9.82e-4)
- CDH5 (cadherin 5): (validated, p 1.37e-7)
- OTUD4: (validated, p 8.82e-4)
- HAX1: (potential, p 6.45e-4)
- NR2F1: (potential, p 5.16e-5)
- MTCH1: (validated, p 2.32e-7)
- PLEKHA6: (potential, p 7.70e-6)
- STK24: (validated, p 2.66e-5)
- CCND1 (cyclin D1): (validated, p 3.18e-6)
- KIAA1671: (validated, p 7.06e-9)
- WDR47: (validated, p 3.75e-6)
- JADE1: (potential, p 1.28e-4)
- CHMP4A: (potential, p 3.04e-4)
- MON2: (potential, p 1.23e-4)
- HBS1L: (potential, p 1.75e-5)
- XPR1: (potential, p 7.21e-6)
- HFE: (potential, p 1.21e-5)
- CMBL: (validated, p 1.92e-6)
- TICAM1: (potential, p 3.24e-5)
- RBM43: (potential, p 2.94e-7)
- SCP2: (potential, p 2.14e-10)
- WASF2: (validated, p 1.95e-6)
- TLL1: (validated, p 1.01e-6)
- KLHDC8B: (potential, p 1.36e-7)
- MRFAP1L1: (validated, p 1.45e-7)
- ANK3: (validated, p 1.47e-11)
- COQ7: (potential, p 7.56e-10)
- HAT1: (potential, p 7.45e-7)
- ISCU: (potential, p 1.70e-4)
- GLOD5: (potential, p 8.85e-7)
- SPTLC1: (potential, p 9.74e-7)
- SDE2: (potential, p 1.57e-5)
- OTUD7B: (validated, p 4.33e-7)
- HDAC6: (potential, p 1.55e-5)
- MCRS1: (potential, p 2.84e-4)
- PCDH1: (validated, p 1.87e-6)
- HVCN1: (potential, p 7.49e-4)
- RAN: (potential, p 2.83e-4)
- STAG2: (potential, p 1.30e-6)
- EFNB2: (validated, p 2.85e-10)
- MCF2L: (validated, p 7.47e-10)
- ZFP3: (potential, p 1.19e-7)
- FGFR1OP2: (potential, p 2.35e-4)
- ESF1: (potential, p 7.86e-4)
- RBM12: (validated, p 1.77e-5)
- CTXN3: (potential, p 9.25e-6)
- XRCC4 (X-ray repair cross complementing 4): (potential, p 1.46e-6)
- MVP: (potential, p 9.55e-7)
- ROBO2: (potential, p 1.86e-5)
- ETFA: (potential, p 4.97e-12)
- HECTD1 (HECT domain E3 ubiquitin protein ligase 1): (potential, p 1.24e-6)
- GATAD2B: (potential, p 9.96e-5)
- THUMPD1: (potential, p 5.91e-8)
- SYT9: (validated, p 1.74e-6)
- SLC4A2 (solute carrier family 4 member 2): (potential, p 1.09e-5)
- TNFRSF21: (potential, p 1.79e-7)
- ABI3: (potential, p 1.23e-4)
- FHIP1A: (validated, p 1.38e-11)
- NEU1: (potential, p 4.57e-5)
- GLOD4 (glyoxalase domain containing 4): (validated, p 8.19e-11)
- SLC71A1: (potential, p 5.87e-6)
- KIF13A: (validated, p 3.74e-7)
- POU6F1: (potential, p 1.29e-7)
- BLVRA: (potential, p 6.95e-5)
- SREBF1: (potential, p 4.86e-5)
- TUT1: (potential, p 8.09e-4)
- TRIM24: (potential, p 8.69e-5)
- CPSF6: (potential, p 1.05e-4)
- RCL1: (potential, p 9.86e-5)
- HMGN4: (potential, p 3.93e-5)
- PPP2R5A: (validated, p 6.60e-6)
- UPRT: (potential, p 1.35e-6)
- RAVER1: (potential, p 2.85e-4)
- NOS2 (nitric oxide synthase 2): (validated, p 2.97e-6)
- C11orf68: (potential, p 1.95e-5)
- USP38: (validated, p 1.62e-8)
- GLE1: (potential, p 3.54e-6)
- MTRF1L: (potential, p 4.93e-5)
- TPRN: (potential, p 2.17e-7)
- LAMTOR1: (potential, p 1.35e-5)
- CLPX: (validated, p 1.57e-4)
- PSMD6: (potential, p 5.22e-5)
- PAN2 (poly(A) specific ribonuclease subunit PAN2): (validated, p 1.81e-4)
- ZBED6: (validated, p 6.14e-5)
- TCEA3: (potential, p 1.56e-5)
- KLHL8: (potential, p 1.59e-7)
- ITGA6: (validated, p 3.55e-15)
- GJA1: (potential, p 3.97e-5)
- ALDOA (aldolase, fructose-bisphosphate A): (potential, p 4.52e-4)
- THAP10 (THAP domain containing 10): (potential, p 1.03e-8)
- PRRG2: (potential, p 3.75e-4)
- ZDHHC13: (potential, p 6.30e-6)
- STARD8: (validated, p 9.81e-8)
- ARMCX2: (potential, p 9.43e-4)
- TMEM204 (transmembrane protein 204): (validated, p 7.16e-8)
- CSNK1G1: (potential, p 2.52e-4)
- COBL: (validated, p 1.21e-9)
- ZNF699: (validated, p 1.15e-5)
- RGS7BP: (potential, p 3.17e-5)
- ASRGL1: (potential, p 2.11e-8)
- SCGB3A1: (potential, p 4.82e-5)
- PBXIP1: (potential, p 2.30e-9)
- RPUSD2: (potential, p 1.81e-4)
- UBE2J1: (potential, p 9.26e-4)
- PDLIM1 (PDZ and LIM domain 1): (potential, p 1.99e-5)
- NUDT4B: (potential, p 9.40e-6)
- ALDOB: (validated, p 1.97e-8)
- MED23: (potential, p 1.15e-5)
- DMAP1: (potential, p 1.91e-6)
- KBTBD4: (validated, p 2.93e-8)
- KLHL5: (validated, p 1.67e-7)
- SLC9D1: (potential, p 1.09e-5)
- MYH14: (potential, p 4.58e-5)
- BBS9: (potential, p 7.35e-5)
- WWTR1: (potential, p 2.87e-7)
- PRX: (validated, p 6.55e-7)
- PHB1: (potential, p 1.77e-6)
- TSPAN5: (validated, p 8.91e-4)
- ATP6V0D1: (potential, p 1.60e-5)
- STN1: (potential, p 7.10e-11)
- AFAP1L1: (validated, p 3.70e-8)
- ACY3: (potential, p 5.08e-6)
- GUCD1: (potential, p 8.59e-5)
- ZNF572: (potential, p 4.74e-4)
- ZNF468: (potential, p 1.63e-6)
- DIP2A: (potential, p 1.05e-5)
- APOM: (validated, p 2.61e-6)
- IRF9: (potential, p 1.83e-6)
- HSPA1B: (potential, p 8.31e-4)
- ATP5PO: (potential, p 1.51e-4)
- DCAF7: (validated, p 2.45e-6)
- GRPEL1: (validated, p 3.94e-4)
- SPPL3: (potential, p 6.02e-6)
- ID4: (validated, p 3.10e-5)
- GTF2B: (potential, p 1.75e-5)
- PCDHGB4: (potential, p 9.34e-5)
- DRAM1: (potential, p 3.85e-4)
- DSTYK: (potential, p 4.56e-5)
- GID8: (validated, p 9.07e-5)
- DCK: (potential, p 2.42e-8)
- XYLT1: (potential, p 1.81e-4)
- DIP2C (DIP2 acetate--CoA ligase C (putative)): (potential, p 4.67e-10)
- AZGP1: (potential, p 2.53e-4)
- GPRC5B: (validated, p 5.32e-6)
- WWP1: (validated, p 1.71e-6)
- KAT6A: (validated, p 1.12e-6)
- PDXDC1: (potential, p 1.27e-4)
- GMCL1: (potential, p 4.18e-5)
- VDAC2: (potential, p 1.42e-7)
- AGRN: (potential, p 4.90e-6)
- PGGT1B: (validated, p 2.22e-7)
- C1QTNF3: (potential, p 1.38e-6)
- DIPK2B: (validated, p 5.39e-6)
- DOCK1: (potential, p 1.85e-6)
- PPIP5K1: (potential, p 1.74e-4)
- EFNA1 (ephrin A1): (validated, p 2.97e-4)
- PDE8A: (validated, p 8.01e-10)
- USP5: (potential, p 4.65e-4)
- CAMLG: (potential, p 5.43e-5)
- RASGEF1B: (potential, p 1.70e-7)
- ZC4H2: (potential, p 3.53e-5)
- FHL5: (validated, p 4.62e-7)
- ARSL: (potential, p 1.56e-4)
- VLDLR: (potential, p 3.48e-5)
- EPRS1: (potential, p 1.55e-5)
- CDH6 (cadherin 6): (potential, p 2.60e-5)
- STAG1: (validated, p 9.84e-6)
- PCDHGA4: (potential, p 1.32e-4)
- UQCRC1: (potential, p 7.18e-4)
- FAM120AOS: (potential, p 3.80e-6)
- LARP4: (potential, p 8.82e-4)
- ZNF473 (zinc finger protein 473): (potential, p 6.06e-7)
- HIBADH: (potential, p 1.21e-11)
- ANO3 (anoctamin 3): (validated, p 9.03e-8)
- CHMP4C: (potential, p 2.20e-6)
- TRIM26: (potential, p 1.72e-4)
- SFMBT1: (potential, p 3.28e-4)
- COX6A2: (potential, p 1.54e-4)
- MTPAP: (potential, p 6.94e-4)
- LRRC28: (validated, p 4.76e-10)
- C11orf71: (potential, p 1.11e-6)
- VPS26A: (potential, p 2.63e-7)
- RBM7: (potential, p 1.31e-5)
- CEMIP2: (potential, p 5.78e-7)
- SMAD5: (validated, p 2.76e-5)
- DUSP3: (potential, p 2.24e-5)
- SEC23IP: (potential, p 4.23e-7)
- UBE3D: (validated, p 4.85e-10)
- TRIM6: (potential, p 8.23e-7)
- RPE: (potential, p 2.58e-6)
- IDH3B: (potential, p 8.02e-8)
- SKP1: (potential, p 1.85e-9)
- RAB32: (potential, p 8.81e-4)
- BRAP: (validated, p 9.17e-6)
- MYLK4: (potential, p 2.53e-5)
- ITGB5: (potential, p 1.99e-6)
- GSTA4: (validated, p 1.83e-6)
- ATP6V0A1: (potential, p 9.79e-8)
- IVNS1ABP (influenza virus NS1A binding protein): (validated, p 5.45e-9)
- PHC3: (validated, p 6.57e-4)
- BEX1: (potential, p 2.16e-5)
- RIC1: (potential, p 8.56e-4)
- GOT1: (validated, p 1.47e-9)
- RABGGTA: (potential, p 3.40e-5)
- MRPS2: (potential, p 3.35e-7)
- SLC9A6: (potential, p 1.72e-7)
- TBC1D10A: (potential, p 2.56e-6)
- SORBS2: (validated, p 1.61e-12)
- ZNF48: (potential, p 8.63e-5)
- BDNF: (potential, p 5.82e-5)
- C1orf210: (validated, p 1.22e-12)
- ZNF584: (potential, p 2.79e-5)
- NFIC: (potential, p 7.79e-5)
- AIG1: (potential, p 1.84e-8)
- PTPRJ: (potential, p 2.50e-4)
- SMIM19: (potential, p 2.89e-8)
- NUP160: (validated, p 3.47e-6)
- WIPF2: (potential, p 2.49e-6)
- CACYBP (calcyclin binding protein): (potential, p 8.22e-4)
- MIPEP: (potential, p 2.64e-12)
- ZNF563: (validated, p 1.11e-5)
- GNG7: (validated, p 1.28e-9)
- BEX3: (potential, p 4.08e-5)
- CDC42: (potential, p 1.93e-8)
- TUFM: (potential, p 1.17e-4)
- AGAP1: (validated, p 1.08e-6)
- AGT: (potential, p 6.74e-4)
- CPA3: (validated, p 1.10e-6)
- ERBB3: (validated, p 6.64e-5)
- ZER1: (potential, p 8.73e-8)
- PIGS: (potential, p 8.25e-5)
- NFKBIA: (potential, p 2.14e-5)
- TCEAL8 (transcription elongation factor A like 8): (potential, p 2.26e-7)
- FBXO28: (potential, p 1.02e-5)
- RHPN2: (potential, p 1.15e-10)
- AMMECR1L: (validated, p 4.10e-7)
- VCAM1: (potential, p 1.86e-4)
- KCTD9 (potassium channel tetramerization domain containing 9): (validated, p 2.37e-5)
- EIF5: (potential, p 5.69e-7)
- TMED7: (potential, p 7.00e-7)
- DHRS7: (potential, p 5.38e-9)
- RAPGEF1: (potential, p 7.09e-7)
- GFPT1: (potential, p 3.38e-6)
- PATZ1: (validated, p 1.86e-7)
- GPAM: (potential, p 3.68e-5)
- FAIM: (potential, p 1.54e-4)
- SEMA5A: (validated, p 2.30e-8)
- FBXO4: (potential, p 5.69e-7)
- AGTPBP1: (potential, p 1.23e-4)
- HAUS4: (potential, p 2.47e-5)
- MYL12B: (potential, p 2.40e-4)
- HINT3: (potential, p 1.18e-7)
- UQCRB: (validated, p 3.00e-5)
- TXNDC15: (potential, p 1.88e-7)
- SNRPD3: (potential, p 3.14e-8)
- CELF2: (potential, p 6.10e-4)
- NUDT21: (potential, p 1.70e-8)
- ENSG00000250264: (potential, p 3.15e-6)
- MSH3: (potential, p 2.69e-10)
- AOAH: (potential, p 4.23e-4)
- TBC1D9B: (potential, p 4.08e-8)
- VMA22: (potential, p 5.60e-8)
- RASEF: (validated, p 3.38e-5)
- CAMK2D (calcium/calmodulin dependent protein kinase II delta): (validated, p 1.20e-4)
- SORBS1: (potential, p 4.07e-7)
- EIF4B: (validated, p 1.57e-9)
- ACAD9: (potential, p 8.34e-7)
- DICER1: (potential, p 1.03e-5)
- MRC1 (mannose receptor C-type 1): (potential, p 3.42e-4)
- USP22: (potential, p 1.47e-5)
- FUNDC2: (potential, p 2.10e-7)
- VBP1: (potential, p 8.81e-8)
- ARPC5: (potential, p 1.33e-4)
- CD274: (potential, p 5.33e-4)
- SMS: (potential, p 1.86e-5)
- GNS (glucosamine (N-acetyl)-6-sulfatase): (potential, p 2.15e-6)
- NAA60: (potential, p 4.38e-4)
- GIN1: (validated, p 7.02e-10)
- RBM3: (potential, p 1.41e-10)
- SLC2A2: (potential, p 1.10e-5)

Gene class: Favorable prognostic genes in Kidney Renal Clear Cell Carcinoma (TCGA)
